Organism: Homo sapiens
Source: GenCC gene-disease validity submissions

Genes (2):
- ZP2 (zona pellucida glycoprotein 2): moderate (autosomal dominant, Ambry Genetics)
- ZP3 (zona pellucida glycoprotein 3): limited (autosomal recessive, Ambry Genetics)

Disease: inherited oocyte maturation defect
Identifier: MONDO:0014769
